Organism: Mus musculus
Source: miEAA, miRBase Seed family mature

microRNAs (2):
- mmu-miR-6338
- mmu-miR-29b-2-5p

microRNA set: UGGUUUC
